Set: DG(24:1n9/0:0/18:3n6)
Species: Homo sapiens
Database: Harmonizome dataset HMDB Metabolites of Enzymes
Link: http://www.hmdb.ca/metabolites/HMDB56269
Set type: metabolite
Association: protein-metabolite associations by manual literature curation
Measurement: association by literature curation

Genes (108):
DGKB PLCG2 PRKCQ SGMS2 DGKH TRPC3 PLCG1 UNC13C PRKD3 PLEKHM1 ARAF PRKCD AWAT1 DEF8 PNPLA2 AGK DGAT2L6 PRKCA PLPP3 PRKD1 MOGAT2 PLCD3 DGKA TNS2 PLCZ1
ARHGAP29 LIPF PLCH1 ARHGAP45 DGAT2 AKAP13 PRKCG MOGAT1 DGAT1 TRPC7 DGKI ROCK1 PGS1 PLCB3 PNLIPRP3 PNLIP GAL3ST1 CDC42BPA RAF1 ARHGEF2 RASSF1 PLCB2 CDS2 DAGLA ROCK2
CEL BRAF CDS1 VAV3 DGKD UNC13A PRKCB PITPNM1 ARHGEF28 PLCB1 RASGRP4 PNLIPRP2 DGKK DGKG KSR2 PLCE1 CIT RASGRP1 PLPP1 RAPGEF2 PLPP2 PRKCH PNPLA3 CDC42BPG KSR1
PNPLA4 MYO9B CDC42BPB SGMS1 STAC3 MOGAT3 CDIPT TRPC6 UNC13B GMIP PNLIPRP1 DGKQ PLCH2 PLEKHM3 DGKE RASGRP2 PRKCZ CHPT1 LIPE AWAT2 PRKD2 LPL PLCD1 PRKCI PCYT1A
LIPG PRKCE SLC27A1 PLCD4 LIPC VAV2 PLCB4 DAGLB
